Glassy cell carcinoma of the cervix
Homo sapiens, Enrichr library Rare Diseases AutoRIF Gene Lists

Set type: genes associated with a disease
Resource: https://amp.pharm.mssm.edu/geneshot/

Genes (10):
CEACAM5 CKAP4 EGFR ERBB2 KY MKI67 MUC1 MUC2 NODAL YAP1
